GBX2 (gastrulation brain homeobox 2)
Homo sapiens, ChEA3 tissue library, prostate

Content: genes co-expressed with the factor in samples of this tissue

Co-expressed genes (300):
FOXA2, SRGN, SNAPC1, EPB41L3, INHBB, OXTR, NTSR1, FUT8, FOSL1, RAD18, DCAF13, MUC7, SAR1A, ZWINT, INSYN2B, H2BC7, TRBV10-3, TRBVA, CTD-2557P19.4, DSTNP1, IGF2BP2, FMN2, FBN2, TRBJ1-2, KRT81,
CA5BP1, FGF1, TASOR, SCGB3A2, CORO1C, CDC27P1, TRBV10-1, DPF3, REXO1L2P, CUL2, TRBV24-1, TRBV2, GORASP2, ATP5PF, ZFP91-CNTF, VEPH1, ABI3BP, PHACTR3, AOX1, RPE65, RP4-560B9.4, TRBV8-2, CCT4, PRR11, RP11-342M3.2,
ECD, TRBV12-4, GPX8, SNRPD1, DNAJC9, KIAA1549L, TRBV5-7, ASAP1, CABLES2, H2BC18, SYT16, TGFB1, GPR4, DUSP29, NIPA1, BNIP3P4, MTERF3, H2BC21, ICMT, ARHGAP31, BRMS1, BUB1, RNF182, H2BC3, SAMD8,
SUN5, H2BC12, ELOC, CHCHD1, LSM1, BRIP1, SIRPB3P, C18ORF21, NOG, CDC27, AC243587.1, HMGN2P5, DDRGK1, SEC24C, TRBJ1-1, H2AC12, ZFHX4, NDST2, CTD-2651C21.3, CSTF2T, VCL, PTDSS1, EIF3CL, ZNF280C, PSMD4P1,
TBC1D31, OR10J3, ABHD5, DRAP1, ADO, NAE1, TRIM58, CIT, SLC4A1AP, MROH3P, SKP2, TRMT5, PRR20C, MROH4P, WDCP, GNAI2P2, MB21D2, ABLIM3, RP4-535B20.2, POLR3A, INTS13, PCSK1N, MYH15, PROSER1, DECR1,
POM121, ZNF35, NCAPH, ZSCAN22, COX16, ADRA1D, FANCM, FEZ2, KIAA0586, BORCS8-MEF2B, DUX4L33, MBL2, P2RY2, ERCC2, SEC14L1, TRBV5-6, RP11-564P9.1, CDH2, RPP40, NME2, TUBAP1, SART1, RP11-794P6.2, KDELR2, CLOCK,
UXS1, CLSPN, RP11-626I20.1, ERGIC2, DUX4L19, VTI1B, SOCS4, TOMM70, MPRIP, PSMF1, CYRIB, DNAJC11, GNAZ, NIN, MT-ND2, RP11-1046B16.1, RTL8B, GPHN, CD68, GLIPR1, GPATCH4, EIF5, ZNF71, VDAC2, SPPL2C,
CYP11B2, TMEM156, DUX4L25, CKAP4, COL13A1, CENPI, AP3M1, MYO7B, CTNNBL1, PCDHA12, ATF5, PPIAP1, REXO1L6P, FKBP1A, DUSP8P5, INTS8, PLEC, UPF3B, RP11-193H5.8, CDKN3, CENPL, GPR176, IQCJ, SHISA3, POLM,
RP11-25D10.2, AC027612.6, MIS18BP1, TMSB4XP2, MTND5P17, CLCN4, PAX6, TFPI2, FAM86DP, CHST10, RBM22, CENPE, ADH5P3, GARIN3, SLC38A12, NDUFA11, CDCP1, POLR1C, PTK2, TOP1MT, NAA30, TRBV11-3, CENPB, WASHC2A, SEMA7A,
RP11-270L13.1, RPL7P34, SPATA31E2P, PXK, FKBP4P8, NEFL, PCOLCE2, RPSAP2, ZNF281, TRMT6, DOHH, FZD8, ANXA7, RAB8A, CIP2A, CAMK2G, IL1B, CREM, RIN1, H2BC4, CHML, NOL7, NUP85, PIEZO1P2, IER5L,
FAM149B1, RP11-259P15.3, ABCA13, SPO11, ACOT7, ZNF639, LOXL2, TMEM200C, CYP11B1, CEP170, DEK, ABCG4, POLA2, RNF181, ANLN, SLCO4A1, CTSLP4, SLC9A3P3, SAMD12, ADGRE5, KRT77, PFDN1, KIF15, TRBV9, TAF2,
TBC1D23, TRBV4-2, CISD1, CTB-14A14.2, CTB-47B8.5, TCOF1, FBXO5, NES, RP11-849F2.10, ACTN1, ERCC6, PRPF31, C1GALT1, BRCC3, COTL1, CTNNA3, PRR20A, PRR20B, PRR20D, PRR20E, RP11-386G11.11, ASAP2, TMEM69, SPATS2L, NSFL1C
